microRNA set: NONHSAG031078
Species: Homo sapiens
Database: miEAA, NPInter mature

microRNAs (20):
hsa-miR-744-3p, hsa-miR-615-3p, hsa-miR-520c-3p, hsa-miR-520e-3p, hsa-miR-302e, hsa-miR-1306-3p, hsa-miR-373-3p, hsa-miR-302b-3p, hsa-miR-302a-3p, hsa-miR-760, hsa-miR-372-3p, hsa-miR-139-3p, hsa-miR-1249-3p, hsa-miR-520a-5p, hsa-miR-22-3p, hsa-miR-302d-3p, hsa-miR-520d-5p, hsa-miR-519d-3p, hsa-miR-6893-3p, hsa-miR-520b-3p
